# RNF111

Organism: Homo sapiens
Source: Enrichr library BioPlex 2017
Set type: proteins that physically interact with the named protein or belong to its complex
Resource: http://bioplex.hms.harvard.edu/

Genes (13):
CSNK2A2, DCUN1D5, TPX2, UBXN7, ADD3, RBM27, CGGBP1, SUGP1, ENTREP3, CFAP298, GNAQ, TTC9C, SPAST
